Organism: Candida albicans SC5314
Source: Gene Ontology annotations
Aspect: cellular component
Evidence codes: IEA electronic annotation

Genes annotated directly (1):
- SSO2 (syntaxin): located in, IEA

GO term: prospore membrane spindle pole body attachment site
The region of the prospore membrane to which the spindle pole body (SPB) is anchored; the prospore membrane extends from the SPB attachment site to surround the spore nucleus.
Identifier: GO:0070057
Synonyms: forespore membrane SPB attachment site; forespore membrane spindle pole body attachment site; prospore membrane SPB attachment site
Parent terms: is a cellular anatomical structure; part of prospore membrane
